RBAK (RB associated KRAB zinc finger)
Homo sapiens, ChEA3 tissue library, upper GI

Content: genes co-expressed with the factor in samples of this tissue

Co-expressed genes (300):
SUCLA2P1, CNOT7P2, NPM1P18, MTCYBP4, RP11-356O24.1, SCRT2, NIPAL4, TXNL4B, ZNF8-ERVK3-1, RP11-571F15.2, RP5-1022E24.6, ANP32BP3, NTS, RP1-152L7.8, NME9, RPL12P37, FEZF1, TCN2, TRBC2, ANXA7, MANBA, RPL12P30, EVC2, RP5-882O7.1, RP4-673D20.6,
F8A3, EDAR, OTUD3, USP12, WNT7A, PDGFC, RP11-134E15.2, FAAH2, FNDC4, PRPF4, ZNF675, ARFGEF1, MDH1B, MIB2, PHEX, TTC12, FAHD2A, ZNF524, FERRY3, SUZ12, KLF16, ZNF496, GTSF1, TRIP12, SEPHS1,
SLC38A9, TXNDC2, RP4-539M6.19, AGAP2, TARS1, C14orf119, PXMP2, HOXC11, ADIPOR1, GIPC2, GID8, DOK1, PEX12, RP4-665N4.4, POP1, YOD1, EXOSC4, PLPPR3, POMGNT2, AFG3L1P, NAE1, TRIM62, RUVBL1, PEX16, PPIL6,
USH2A, NOL6, CTNNAL1, AP000350.10, PXN, ANKRD18DP, EIF2A, INPP5K, ENOX2, PPM1A, MCM6, BEND3, ITGBL1, DMRT1, BTBD3, RHEBP2, SMARCA4, RP11-210N13.1, SERBP1, KLHDC1, MIER3, PPP1R3D, CLCN3, PAH, NPEPL1,
RNF10, TMOD1, UBL3, COA6, ELFN2, PRKCI, NECAB1, CGB7, LMOD2, RPL7P37, STRADB, RP3-468K18.6, SYNCRIP, MTFP1, MTPN, HDLBP, LRP8, RBM12, PGS1, WDR46, PTS, CHCHD3, OPA1, GAPDHP74, RACGAP1,
VAMP4, COQ2, GLIS3, NEMP1, WAPL, PLEKHG1, DDX28, GLYR1, CTB-60B18.22, ZNF709, SRCIN1, GATAD2A, PROS1, ANKRD20A7P, BIVM-ERCC5, ZBTB42, ARMC10P1, LRRC77P, SERINC3, RP11-73M18.2, CDC6, GAS2L2, KREMEN2, ACBD4, MYO1E,
RB1, G3BP1, ACTR3, TJP1, DLGAP3, AGGF1P8, POLR3D, HEATR1, MAT2B, SPATA9, PARP14, RP11-162G10.1, CREG1, RPS10-NUDT3, PATE2, ERI3, SHLD2, RP11-713C19.2, RP11-115N12.1, DNAJA2, DDI2, RP11-1396O13.1, SART1, SPCS3, RP1-273G13.1,
GPR132, HAPLN3, PWWP2B, IQGAP1, PHOSPHO2, LBR, TXLNG, RANBP2, DHX32, RP11-640N20.6, CUTC, RP11-359H18.2, ZBTB2, TTC7A, ZNF770, CTNND1, UBE3C, SPOCK1, CSDE1, PICALM, PPP2R1A, ELMOD1, RPL5P31, GPX6, COX6B1P4,
EIF3B, EEF1A1P7, SYP, TMEM182, RPS6KC1, KNL1, NLRP11, ANXA2P2, TCEA1, CTC-308K20.4, CAPN2, KTI12, CAPRIN1, SSRP1, HNRNPD, AC006486.9, LRRC40, CNOT1, PALB2, ORC1, SF3A3, SIGLEC14, FOXE1, CTD-2013N17.1, QSER1,
MTMR8, HRG, AIMP2, CSNK1G2, ADAR, SCRN1, CDK12, PRPS1P2, FANCI, TMEM60, PKDREJ, BIRC6, MNAT1, REPS1, MRPL19, GLRX2, ARHGEF34P, LMNB1, MOCOS, VEZT, RP11-756P10.3, DDX1, HCFC1, ZNF317, TUBB6,
IGSF8, MFN2, CENPB, CTB-134H23.3, SUPT16H, GMPS, ERCC2, YWHAG, RP11-598P20.3, LARP4, ZNF664, SERBP1P5, GDI2, FAHD2CP, MCM2, TINAGL1, TMOD3, NUDT4B, NUDT4P2, MED23, IPMK, MBD2, SETX, FTH1P23, ICE1,
RNPEP, ARHGEF5, CAPZA1, RNF38, FKBP8, MSN, RP11-613M10.8, PHF8, PHAX, SNX5, G3BP2, ADORA2B, RP11-22B23.1, WDR25, ITPRID2, SPTLC2, DLST, AL031664.1, EPRS1, FEM1C, PPAN, XPOT, OCLM, TMEM132A, USP9Y
